cellular response to tumor cell
Canis lupus familiaris, Gene Ontology annotations

Any process that results in a change in state or activity of a cell (in terms of movement, secretion, enzyme production, gene expression, etc.) as a result of a stimulus from a tumor cell.

Identifier: GO:0071228
Parent terms: is a response to tumor cell; is a cellular response to biotic stimulus
Aspect: biological process
Evidence codes: IEA electronic annotation

Genes annotated directly (3):
- NOTCH1 (notch receptor 1): involved in, IEA
- NOTCH2 (notch receptor 2): involved in, IEA
- TXNIP (thioredoxin interacting protein): involved in, IEA
